vegetative growth: arrested
Saccharomyces cerevisiae S288C, Saccharomyces Genome Database phenotype annotations

Growth under standard culture conditions (liquid or solid media).

Child terms with annotated genes: vegetative growth: arrested (sodium chloride) (1)

Genes whose perturbation gives this phenotype (21):
- EBP2 (Ebp2p): repressible, classical genetics PMID:10947841
- SEC17 (alpha-soluble NSF attachment protein SEC17): overexpression, classical genetics, SD-raffinose + 2% galactose PMID:7762298
- NSP1 (FG-nucleoporin NSP1): overexpression, classical genetics PMID:3072197
- AUA1 (Aua1p): overexpression, classical genetics, SD-raffinose + 2% galactose PMID:7762298
- NHP6A (high-mobility group nucleosome-binding protein): overexpression, classical genetics, SD-raffinose + 2% galactose PMID:7762298
- TOM40 (TOM complex pore protein TOM40): repressible, classical genetics PMID:2250717
- SHE10 (She10p): overexpression, classical genetics, SD-raffinose + 2% galactose PMID:7762298
- VTC4 (Vtc4p): null, classical genetics, limiting phosphate concentration, growth arrest more rapid than wildtype in response to phosphate starvation PMID:19390046
- SIR1 (Sir1p): overexpression, classical genetics, SD-raffinose + 2% galactose PMID:7762298
- BMS1 (GTPase BMS1): repressible, classical genetics, upon repression the mutant undergoes growth arrest PMID:16307926
- ACT1 (actin): overexpression, classical genetics, SD-raffinose + 2% galactose PMID:7762298
- NTH1 (alpha,alpha-trehalase NTH1): overexpression, classical genetics, SD-raffinose + 2% galactose PMID:7762298
- YRA1 (RNA-binding protein YRA1): overexpression, classical genetics, SD-raffinose + 2% galactose PMID:7762298
- TIP41 (Tip41p): overexpression, classical genetics, severe growth defect when expressed from the galactose-inducible promoter PMID:11741537
- STE4 (G protein subunit beta): overexpression, classical genetics, arrest as either large, abnormally shaped cells or unbudded cells PMID:2104659
- ERG6 (sterol 24-C-methyltransferase): overexpression, classical genetics, SD-raffinose + 2% galactose PMID:7762298
- AYR1 (acylglycerone-phosphate reductase): overexpression, classical genetics PMID:10617610
- HSF1 (stress-responsive transcription factor HSF1): overexpression, classical genetics, SD-raffinose + 2% galactose PMID:7762298
- NMD3 (ribosome-binding protein NMD3): overexpression, classical genetics, results in a dominant-negative effect in cell growth PMID:10445880
- ARF2 (Arf family GTPase ARF2): overexpression, classical genetics, SD-raffinose + 2% galactose PMID:7762298
- RAD2 (ssDNA endodeoxyribonuclease RAD2): overexpression, classical genetics, highly overexpressed (~100 copies/cell); arrest independent of endonuclease activity but does requir PMID:20222011

Further genes annotated to more specific terms (1):
HOG1
